GO term: mitochondrial large ribosomal subunit
Species: Drosophila melanogaster
Database: Gene Ontology annotations
Description: The larger of the two subunits of a mitochondrial ribosome. Two sites on the ribosomal large subunit are involved in translation: the aminoacyl site (A site) and peptidyl site (P site).
Identifier: GO:0005762
Parent terms: is a organellar large ribosomal subunit; is a mitochondrial protein-containing complex; part of mitochondrial ribosome
Aspect: cellular component
Evidence codes: IBA biological aspect of ancestor; IDA direct assay; IEA electronic annotation; ISS sequence or structural similarity; TAS traceable author statement

Genes annotated directly (52):
- mRpL36 (mitochondrial ribosomal protein L36): part of, TAS PMID:17927810; ISS; IBA
- mRpL45 (mitochondrial ribosomal protein L45): part of, TAS PMID:17927810; ISS PMID:11551941
- mRpL42 (mitochondrial ribosomal protein L42): part of, TAS PMID:17927810; ISS; IBA
- mRpL39 (mitochondrial ribosomal protein L39): part of, TAS PMID:17927810; ISS
- mRpL40 (mitochondrial ribosomal protein L40): part of, TAS PMID:17927810; IEA; ISS; IBA
- mRpL55 (mitochondrial ribosomal protein L55): part of, TAS PMID:17927810; IEA; ISS; IBA
- mRpL32 (mitochondrial ribosomal protein L32): part of, TAS PMID:17927810; ISS; IBA
- CRIF (CR6-interacting factor): part of, ISS
- mRpL48 (mitochondrial ribosomal protein L48): part of, TAS PMID:17927810; ISS
- mRpL38 (mitochondrial ribosomal protein L38): part of, TAS PMID:17927810; ISS; IBA
- mRpL21 (mitochondrial ribosomal protein L21): part of, TAS PMID:17927810; IBA; ISS PMID:11551941
- mRpL18 (mitochondrial ribosomal protein L18): part of, TAS PMID:17927810; ISS PMID:11551941
- mRpL33 (mitochondrial ribosomal protein L33): part of, TAS PMID:17927810; ISS
- mRpL50 (mitochondrial ribosomal protein L50): part of, TAS PMID:17927810; IBA
- mRpL30 (mitochondrial ribosomal protein L30): part of, TAS PMID:17927810; ISS; IBA
- mRpL43 (mitochondrial ribosomal protein L43): part of, TAS PMID:17927810; ISS; IBA
- mRpL46 (mitochondrial ribosomal protein L46): part of, TAS PMID:17927810; ISS; IBA; ISS PMID:11551941
- mRpL11 (mitochondrial ribosomal protein L11): part of, TAS PMID:17927810; ISS; IBA
- mRpL22 (mitochondrial ribosomal protein L22): part of, TAS PMID:17927810; ISS; IBA
- mRpL49 (mitochondrial ribosomal protein L49): part of, TAS PMID:17927810; ISS; IBA; ISS PMID:11551941
- mRpL2 (mitochondrial ribosomal protein L2): part of, TAS PMID:17927810; ISS; IBA
- mRpL3 (mitochondrial ribosomal protein L3): part of, TAS PMID:17927810; ISS; IBA
- mRpL37 (mitochondrial ribosomal protein L37): part of, TAS PMID:17927810; ISS
- mRpL44 (mitochondrial ribosomal protein L44): part of, TAS PMID:17927810; IBA; ISS PMID:11551941
- mRpL52 (mitochondrial ribosomal protein L52): part of, TAS PMID:17927810; IEA; ISS; IBA
- mt:lrRNA (mitochondrial large ribosomal RNA): part of, IDA PMID:23300484
- mRpL13 (mitochondrial ribosomal protein L13): part of, TAS PMID:17927810; ISS; IBA
- mRpL20 (mitochondrial ribosomal protein L20): part of, TAS PMID:17927810; ISS
- mRpL15 (mitochondrial ribosomal protein L15): part of, TAS PMID:17927810; ISS; IBA
- mRpL27 (mitochondrial ribosomal protein L27): part of, TAS PMID:17927810; ISS; IBA
- mRpL10 (mitochondrial ribosomal protein L10): part of, TAS PMID:17927810; ISS; IBA
- mRpL54 (mitochondrial ribosomal protein L54): part of, TAS PMID:17927810; ISS; IBA
- mRpL1 (mitochondrial ribosomal protein L1): part of, TAS PMID:17927810; ISS; IBA
- mRpL28 (mitochondrial ribosomal protein L28): part of, TAS PMID:17927810; ISS; IBA; ISS PMID:11551941
- mRpL4 (mitochondrial ribosomal protein L4): part of, TAS PMID:17927810; ISS; IBA
- mRpL17 (mitochondrial ribosomal protein L17): part of, TAS PMID:17927810; ISS; IBA
- mRpL34 (mitochondrial ribosomal protein L34): part of, TAS PMID:17927810; ISS; IBA
- mRpL53 (mitochondrial ribosomal protein L53): part of, TAS PMID:17927810; ISS; IBA
- mRpL47 (mitochondrial ribosomal protein L47): part of, TAS PMID:17927810; IBA; ISS PMID:11551941
- mRpL12 (mitochondrial ribosomal protein L12): part of, TAS PMID:17927810; IBA; ISS PMID:11279069
- mRpS18A (mitochondrial ribosomal protein S18A): part of, ISS
- mRpL23 (mitochondrial ribosomal protein L23): part of, TAS PMID:17927810; ISS; IBA
- mRpL35 (mitochondrial ribosomal protein L35): part of, TAS PMID:17927810; ISS PMID:11551941
- mRpS30 (mitochondrial ribosomal protein S30): part of, IBA
- mRpL9 (mitochondrial ribosomal protein L9): part of, TAS PMID:11279069; TAS PMID:17927810; ISS; IBA
- mRpL19 (mitochondrial ribosomal protein L19): part of, TAS PMID:17927810; ISS; IBA; ISS PMID:11279069
- mRpL51 (mitochondrial ribosomal protein L51): part of, TAS PMID:17927810; ISS; IBA
- mRpL24 (mitochondrial ribosomal protein L24): part of, TAS PMID:17927810; ISS
- mRpL14 (mitochondrial ribosomal protein L14): part of, TAS PMID:17927810; ISS
- mRpL16 (mitochondrial ribosomal protein L16): part of, TAS PMID:17927810; ISS; IBA
- mRpL41 (mitochondrial ribosomal protein L41): part of, TAS PMID:17927810; IEA; ISS; IBA
- CG6094 (uncharacterized protein): part of, ISS
